SLC35F6
Homo sapiens, Harmonizome dataset Pathway Commons Protein-Protein Interactions

solute carrier family 35, member F6.  (NCBI Entrez Gene Database, 54978)

Link: http://www.ncbi.nlm.nih.gov/gene/54978
Set type: interacting protein
Association: protein-protein associations from low-throughput or high-throughput protein-protein interaction data
Measurement: association by data aggregation

Genes (72):
- ACP5 (acid phosphatase 5, tartrate resistant)
- ACP6 (acid phosphatase 6, lysophosphatidic)
- ALDH2 (aldehyde dehydrogenase 2 family member)
- ATP6V0A1 (ATPase H+ transporting V0 subunit a1)
- ATP6V1A (ATPase H+ transporting V1 subunit A)
- ATP6V1B1 (ATPase H+ transporting V1 subunit B1)
- ATP6V1B2 (ATPase H+ transporting V1 subunit B2)
- ATP6V1C1 (ATPase H+ transporting V1 subunit C1)
- ATP6V1D (ATPase H+ transporting V1 subunit D)
- ATP6V1E1 (ATPase H+ transporting V1 subunit E1)
- ATP6V1G1 (ATPase H+ transporting V1 subunit G1)
- ATP6V1H (ATPase H+ transporting V1 subunit H)
- BANF1 (barrier to autointegration nuclear assembly factor 1)
- CD63 (CD63 molecule)
- CD9 (CD9 molecule)
- CHMP1A (charged multivesicular body protein 1A)
- CHMP1B (charged multivesicular body protein 1B)
- CHMP2B (charged multivesicular body protein 2B)
- CHMP3 (charged multivesicular body protein 3)
- CHMP4B (charged multivesicular body protein 4B)
- CHMP5 (charged multivesicular body protein 5)
- COXFA4L2 (cytochrome c oxidase hypoxia associated subunit FA4L2)
- CTSD (cathepsin D)
- DNAJC13 (DnaJ heat shock protein family (Hsp40) member C13)
- DNAJC5 (DnaJ heat shock protein family (Hsp40) member C5)
- ELAVL1 (ELAV like RNA binding protein 1)
- FLOT1 (flotillin 1)
- FTH1 (ferritin heavy chain 1)
- GBA1 (glucosylceramidase beta 1)
- GGH (gamma-glutamyl hydrolase)
- GNB1 (G protein subunit beta 1)
- IST1 (IST1 factor associated with ESCRT-III)
- KIAA0087 (KIAA0087 lncRNA)
- KIAA0232 (KIAA0232)
- LAMP1 (lysosome associated membrane protein 1)
- LAMP2 (lysosome associated membrane protein 2)
- LAMTOR1 (late endosomal/lysosomal adaptor, MAPK and MTOR activator 1)
- MITD1 (microtubule interacting and trafficking domain containing 1)
- MS4A7 (membrane spanning 4-domains A7)
- MYO1B (myosin IB)
- MYO1D (myosin ID)
- MYO3B (myosin IIIB)
- MYOF (myoferlin)
- NCSTN (nicastrin)
- OAT (ornithine aminotransferase)
- PARP2 (poly(ADP-ribose) polymerase 2)
- PKP4 (plakophilin 4)
- PLBD1 (phospholipase B domain containing 1)
- PSMG2 (proteasome assembly chaperone 2)
- RAB22A (RAB22A, member RAS oncogene family)
- RAB35 (RAB35, member RAS oncogene family)
- RALB (RAS like proto-oncogene B)
- RRAS (RAS related)
- S100A11 (S100 calcium binding protein A11)
- SCARB2 (scavenger receptor class B member 2)
- SEC11A (SEC11 homolog A, signal peptidase complex subunit)
- SEPHS1 (selenophosphate synthetase 1)
- SERPINA3 (serpin family A member 3)
- SERPINH1 (serpin family H member 1)
- SLC25A5 (solute carrier family 25 member 5)
- STOM (stomatin)
- STX8 (syntaxin 8)
- TACSTD2 (tumor associated calcium signal transducer 2)
- TBPL1 (TATA-box binding protein like 1)
- TFRC (transferrin receptor)
- TM9SF1 (transmembrane 9 superfamily member 1)
- TMEM192 (transmembrane protein 192)
- TMOD3 (tropomodulin 3)
- UBC (ubiquitin C)
- VAMP7 (vesicle associated membrane protein 7)
- VAMP8 (vesicle associated membrane protein 8)
- VTI1B (vesicle transport through interaction with t-SNAREs 1B)
